Organism: Rattus norvegicus
Source: Gene Ontology annotations
Aspect: molecular function
Evidence codes: IBA biological aspect of ancestor; IDA direct assay; IEA electronic annotation; ISO sequence orthology

Genes annotated directly (6):
- Tcn2 (transcobalamin 2): enables, IDA PMID:11287214; IEA; IBA; ISO
- Cd320 (CD320 molecule): enables, ISO
- Mmut (methylmalonyl-CoA mutase): enables, IEA; IBA; ISO
- Mmab: enables, ISO
- Mtr (5-methyltetrahydrofolate-homocysteine methyltransferase): enables, IEA
- Cblif: enables, IDA PMID:7150665; IEA; IBA; ISO

GO term: cobalamin binding
Binding to cobalamin (vitamin B12), a water-soluble vitamin characterized by possession of a corrin nucleus containing a cobalt atom.
Identifier: GO:0031419
Synonyms: vitamin B12 binding
Parent terms: is a vitamin binding; is a tetrapyrrole binding; is a heterocyclic compound binding
